# endogenous lipid antigen binding (GO:0030883)

Organism: Mus musculus
Source: miEAA, GO Annotations indirect mature

microRNAs (7):
mmu-miR-3100-3p, mmu-miR-377-3p, mmu-miR-466d-5p, mmu-miR-466i-5p, mmu-miR-466k, mmu-miR-466l-5p, mmu-miR-542-3p
